Set: drug response variant WBPhenotype:0000631
Species: Caenorhabditis elegans
Database: WormEnrichr library Phenotypes WormBase 2018
Set type: genes associated with a phenotype

Genes (44):
21ur-5298, aak-2, ced-10, daf-16, daf-2, egl-10, egl-11, egl-12, egl-14, egl-18, egl-20, egl-21, egl-27, egl-28, egl-30, egl-32, egl-34, egl-37, egl-4, egl-6, egl-8, egl-9, ftn-2, hlh-17, ina-1,
lin-5, lis-1, mig-15, mig-2, mod-5, mus-81, nhr-142, R13H8.3, R13H8.4, R13H8.5, rab-3, ric-7, sek-1, sir-2.1, skn-1, unc-25, unc-26, unc-68, unc-73
